# mycophenolic acid CTD 00006358

Organism: Homo sapiens
Source: Enrichr library DSigDB
Set type: genes related to a drug: targets, kinase assay hits, perturbation signatures and literature links
Resource: http://tanlab.ucdenver.edu/DSigDB/DSigDBv1.0/

Genes (50):
CXCL8, GSK3B, TDP1, CYP1A2, MDM2, RPS6, AKT1, LRRC37A3, MDM4, MAPT, LYN, CYP2C8, MAPK8, KRCC1, RGS2, CDKN1B, HSD17B10, STAT5A, KLRK1, BAX, CYP3A4, MAPK1, FOS, RELA, ZBED8,
MAPK9, SMN2, NCR3, STK33, IL2, AR, SMN1, HSPA5, NCR2, CASP3, NANOS1, PPARG, GCNA, BCL2, PDCD4, UGT1A9, MAPK3, NCR1, CYP3A5, ESR1, SLC7A11, ATF1, TSPOAP1, CREB1, PRKCA
